# MP_ATHYMIA

Organism: Mus musculus
Source: MSigDB 2026.2.Mm, Mammalian Phenotype Ontology

absence of the primary lymphoid organ

Members (16):
- Aldh1a2 (aldehyde dehydrogenase family 1, subfamily A2)
- Chrd (chordin)
- Eya1 (EYA transcriptional coactivator and phosphatase 1)
- Foxi3 (forkhead box I3)
- Foxn1 (forkhead box N1)
- Hoxa3 (homeobox A3)
- Kat6a (K(lysine) acetyltransferase 6A)
- Mmp15 (matrix metallopeptidase 15)
- Morc2a (microrchidia 2A)
- Pax9 (paired box 9)
- Pole4 (polymerase (DNA-directed), epsilon 4 (p12 subunit))
- Psmb10 (proteasome (prosome, macropain) subunit, beta type 10)
- Psph (phosphoserine phosphatase)
- Six1 (sine oculis-related homeobox 1)
- Tbx1 (T-box 1)
- Vegfa (vascular endothelial growth factor A)

Exact source: MP:0000705
